Organism: Caenorhabditis elegans
Source: WormBase anatomy annotations

Genes expressed here: enriched, WBPaper00061651 (60):
acs-1 ahr-1 akap-1 aqp-7 ast-1 bre-2 C01C4.3 C08G9.1 C30B5.6 cab-1 ceh-30 ceh-31 egl-21 egl-3 F21F3.6 F26G1.15 F36G3.3 flp-12 flp-2 flp-6 flp-9 frpr-19 gcy-35 gly-1 gplb-1
htip-2 ida-1 K01A2.5 klp-12 lgc-58 lin-39 lntl-1 mxl-3 nac-3 nep-21 nlp-10 nlp-35 nlp-48 nlp-49 nlp-64 nlp-79 npr-25 nssp-19 nssp-23 nssp-24 nssp-64 pdf-1 pghm-1 ric-4 rskn-1
sbt-1 T05C1.2 T05E11.9 T10B5.4 T22F3.11 tbc-16 tent-5 unc-104 W07A12.8 xbp-1

Further genes annotated to more specific terms (259):
acc-4, acr-2, aexr-3, ani-1, apa-2, arrd-17, B0207.10, B0207.2, B0207.7, B0403.10, B0563.6, best-23, C02B10.3, C07A9.12, C07C7.1, C08G5.6, C15B12.2, C15C8.5, C18E9.7, C25B8.8, C25H3.10, C26D10.6, C31B8.2, C33F10.4, C38C5.1,
C39D10.11, C54E10.3, cam-1, ceh-100, ceh-14, ceh-18, ceh-20, ceh-21, ceh-28, ceh-38, ceh-39, ceh-41, ceh-43, ceh-44, ceh-48, ceh-58, ceh-74, ceh-82, ceh-88, ceh-89, cest-19, cho-1, clc-9, clec-53, clp-3,
col-108, col-69, comt-1, D1081.12, D1081.4, dop-5, dyc-1, efn-2, egl-2, egl-6, eva-1, exc-7, exp-1, F07A11.5, F08G2.8, F10E7.9, F13D12.10, F16D3.6, F20B6.4, F26G1.1, F35D2.3, F40A3.7, F44F4.15, F46C5.2, F46F2.4,
F48G7.12, F49B2.6, F54C9.7, F55G1.1, F56F3.7, F59A3.8, F59F5.5, fbxb-85, fmi-1, fox-1, frpr-14, frpr-6, gab-1, gad-3, glb-24, glb-29, glb-7, glc-4, glr-5, gmeb-2, gst-11, H03E18.2, H04J21.1, H14E04.2, H16D19.4,
hecw-1, his-70, hot-2, hot-7, hst-3.2, htrl-1, hum-5, igcm-2, ilcr-1, ins-17, inx-1, inx-7, K01A2.4, K02E11.14, K04C2.7, K08C9.5, K09F6.10, K09F6.9, kvs-5, lad-2, let-268, let-7, lgc-10, lgc-37, lgc-55,
lin-14, lin-4, lin-41, linc-38, linc-94, lron-14, lst-5, mab-21, mab-5, madd-2, mec-1, mec-9, mig-1, mig-13, mig-39, mig-5, mlt-9, mom-1, mom-5, mpz-1, msrp-7, mtcu-2, mtq-2, nck-1, nep-16,
nlp-20, nmur-1, npp-24, npr-1, npr-13, npr-3, npr-40, nrx-1, nssp-13, nssp-54, nssp-91, ntr-2, odr-2, pamn-1, pax-2, pbo-5, pde-1, pig-1, pigo-1, pkc-1, pop-1, pqn-13, pqn-16, pqn-62, pro-3,
prp-17, pxf-1, pxn-1, qui-1, R02E12.12, R06F6.14, R07D5.2, R08F11.1, R13.6, rig-1, scc-1, scl-23, sem-4, ser-2, ser-6, shk-1, sol-2, spp-3, sprr-2, sra-10, sra-12, srab-12, srab-14, srd-51, srd-8,
srlf-17, srlf-24, srsy-2, srt-54, srv-27, sys-1, T05E11.7, T05E7.4, T14G8.4, T16A9.5, T19A5.3, T21C9.11, T22F3.10, T27A10.2, tag-296, tsp-11, tsp-7, twk-14, twk-39, twk-48, twk-49, tyra-3, ubh-1, ubh-2, ubh-3,
unc-17, unc-2, unc-32, unc-36, unc-47, unc-49, unc-62, unc-69, unc-7, unc-77, unc-79, unc-8, unc-86, unc-9, vap-1, W01B11.1, W03D8.3, W06B4.2, Y106G6G.2, Y13C8A.4, Y17D7C.9, Y53F4B.51, Y54G11A.1, Y54G11A.19, Y56A3A.41,
Y67H2A.9, Y76B12C.9, Y7A5A.3, zag-1, ZK1307.7, ZK265.7, ZK470.1, ZK616.1, ZK673.11

Structure: SDQ
Neuron class of two interneurons with laterally located cell bodies.
Identifier: WBbt:0006844
Parent terms: is a interneuron; is a cholinergic neuron; is a nerve ring neuron
Child terms with annotated genes: SDQR (64); SDQL (295)
